Organism: Xenopus tropicalis
Source: Gene Ontology annotations
Aspect: biological process
Evidence codes: IEA electronic annotation; ISS sequence or structural similarity

Genes annotated directly (1):
- ccnf (cyclin F): acts upstream of or within, ISS; IEA

Further genes annotated to more specific terms (2):
cdk5rap2, saxo6

GO term: negative regulation of centrosome duplication
Any process that decreases the frequency, rate or extent of centrosome duplication. Centrosome duplication is the replication of a centrosome, a structure comprised of a pair of centrioles and peri-centriolar material from which a microtubule spindle apparatus is organized.
Identifier: GO:0010826
Parent terms: is a regulation of centrosome duplication; is a negative regulation of centrosome cycle
Regulates: negatively regulates centrosome duplication
Child terms with annotated genes: negative regulation of centriole replication (2)
